Organism: Homo sapiens
Source: Enrichr library Orphanet Augmented 2021
Set type: genes associated with a disease
Resource: http://www.orphadata.org/

Genes (101):
- ADAM32 (ADAM metallopeptidase domain 32)
- ADAMTSL3 (ADAMTS like 3)
- AFF4 (ALF transcription elongation factor 4)
- AGO3 (argonaute RISC catalytic component 3)
- ANKRD36C (ankyrin repeat domain 36C)
- AP000769
- APC (APC regulator of Wnt signaling pathway)
- ARID5B (AT-rich interaction domain 5B)
- ASH1L (ASH1 like histone lysine methyltransferase)
- ATP9B (ATPase phospholipid transporting 9B)
- ATXN1 (ataxin 1)
- BAZ2B (bromodomain adjacent to zinc finger domain 2B)
- BCAS3 (BCAS3 microtubule associated cell migration factor)
- BIRC6 (baculoviral IAP repeat containing 6)
- BLTP1 (bridge-like lipid transfer protein family member 1)
- BMP2KL (BMP2 inducible kinase like (pseudogene))
- BRD10 (bromodomain containing 10)
- BRWD1 (bromodomain and WD repeat domain containing 1)
- CA5B (carbonic anhydrase 5B)
- CCDC144BP (coiled-coil domain containing 144B, pseudogene)
- CCDC30 (coiled-coil domain containing 30)
- CEP350 (centrosomal protein 350)
- CHD6 (chromodomain helicase DNA binding protein 6)
- CHD9 (chromodomain helicase DNA binding protein 9)
- CLIP1 (CAP-Gly domain containing linker protein 1)
- CPLANE1 (ciliogenesis and planar polarity effector complex subunit 1)
- DMXL1 (Dmx like 1)
- DSTYK (dual serine/threonine and tyrosine protein kinase)
- DYNC2H1 (dynein cytoplasmic 2 heavy chain 1)
- ERBIN (erbb2 interacting protein)
- ESR1 (estrogen receptor 1)
- FAM228B (family with sequence similarity 228 member B)
- FNIP1 (folliculin interacting protein 1)
- GDAP2 (ganglioside induced differentiation associated protein 2)
- H1-4 (H1.4 linker histone, cluster member)
- H2BC18 (H2B clustered histone 18)
- HAPSTR1 (HUWE1 associated protein modifying stress responses)
- HERC1 (HECT and RLD domain containing E3 ubiquitin protein ligase family member 1)
- HIPK3 (homeodomain interacting protein kinase 3)
- HIVEP1 (HIVEP zinc finger 1)
- HOOK3 (hook microtubule tethering protein 3)
- INTU (inturned planar cell polarity protein)
- KIAA1328 (KIAA1328)
- KMT2C (lysine methyltransferase 2C)
- KPNA5 (karyopherin subunit alpha 5)
- MBD5 (methyl-CpG binding domain protein 5)
- MED13 (mediator complex subunit 13)
- MED13L (mediator complex subunit 13L)
- MIPOL1 (mirror-image polydactyly 1)
- MKRN5P (makorin ring finger protein 5, pseudogene)
- MON2 (MON2 regulator of endosome-to-Golgi trafficking)
- MYO9A (myosin IXA)
- NBPF10 (NBPF member 10)
- NBPF14 (NBPF member 14)
- NBPF19 (NBPF member 19)
- NOTCH2 (notch receptor 2)
- NOTCH2NLA (notch 2 N-terminal like A)
- NPHP3 (nephrocystin 3)
- OPHN1 (oligophrenin 1)
- PDE4DIP (phosphodiesterase 4D interacting protein)
- PHC3 (polyhomeotic homolog 3)
- PLXDC2 (plexin domain containing 2)
- PPEF2 (protein phosphatase with EF-hand domain 2)
- RALGAPA1 (Ral GTPase activating protein catalytic subunit alpha 1)
- RC3H1 (ring finger and CCCH-type domains 1)
- REV3L (REV3 like, DNA directed polymerase zeta catalytic subunit)
- RPAP2 (RNA polymerase II associated protein 2)
- RUFY2 (RUN and FYVE domain containing 2)
- SBF2 (SET binding factor 2)
- SFT2D2 (SFT2 domain containing 2)
- SMG1P1 (SMG1 pseudogene 1)
- SMG1P3 (SMG1 pseudogene 3)
- SNX13 (sorting nexin 13)
- TANC2 (tetratricopeptide repeat, ankyrin repeat and coiled-coil containing 2)
- TAOK1 (TAO kinase 1)
- TBC1D32 (TBC1 domain family member 32)
- TET2 (tet methylcytosine dioxygenase 2)
- TIGD1 (tigger transposable element derived 1)
- TNRC6B (trinucleotide repeat containing adaptor 6B)
- TOGARAM1 (TOG array regulator of axonemal microtubules 1)
- TRIP11 (thyroid hormone receptor interactor 11)
- TRPS1 (transcriptional repressor GATA binding 1)
- TULP4 (TUB like protein 4)
- UHRF2P1 (ubiquitin like with PHD and ring finger domains 2 pseudogene 1)
- USF3 (upstream transcription factor family member 3)
- VPS13B (vacuolar protein sorting 13 homolog B)
- VPS13D (vacuolar protein sorting 13 homolog D)
- WDPCP (WD repeat containing planar cell polarity effector)
- ZBTB37 (zinc finger and BTB domain containing 37)
- ZC3H6 (zinc finger CCCH-type containing 6)
- ZNF148 (zinc finger protein 148)
- ZNF280D (zinc finger protein 280D)
- ZNF347 (zinc finger protein 347)
- ZNF354B (zinc finger protein 354B)
- ZNF407 (zinc finger protein 407)
- ZNF442 (zinc finger protein 442)
- ZNF460 (zinc finger protein 460)
- ZNF471 (zinc finger protein 471)
- ZNF611 (zinc finger protein 611)
- ZNF652 (zinc finger protein 652)
- ZNF841 (zinc finger protein 841)

Gene set: Trichorhinophalangeal syndrome type 1 and 3 ORPHA:77258
